Phenotype: hypersecretion of adrenocorticotropin
Species: Mus musculus
Database: Mouse Genome Informatics, Mammalian Phenotype annotations of single-gene genotypes
Description: increased release of this pituitary hormone from the pituitary gland that stimulates the secretion of adrenal cortical steroids and induces growth of the adrenal cortex
Identifier: MP:0001747
Synonyms: hypersecretion of ACTH
Parent terms: is a hyperpituitarism

Genes whose perturbation gives this phenotype (1):
- Sytl4 (synaptotagmin-like 4): Sytl4<tm1Tiz>/Y PMID:17761531
